PKMYT1 (protein kinase, membrane associated tyrosine/threonine 1)
Homo sapiens, KEA3, Cheng.PPI library

Content: binding partners compiled by Cheng and colleagues

Interacting proteins (7):
- BCL2 (BCL2 apoptosis regulator)
- CCNB1 (cyclin B1)
- CDK1 (cyclin dependent kinase 1)
- PIN1 (peptidylprolyl cis/trans isomerase, NIMA-interacting 1)
- PLK1 (polo like kinase 1)
- PPP1CA (protein phosphatase 1 catalytic subunit alpha)
- STEAP3 (STEAP3 metalloreductase)
